# dendritic cell migration

Organism: Rattus norvegicus
Source: Gene Ontology annotations
Aspect: biological process
Evidence codes: IEA electronic annotation; ISO sequence orthology; ISS sequence or structural similarity

The movement of a dendritic cell within or between different tissues and organs of the body.

Genes annotated directly (9):
- Alox5 (arachidonate 5-lipoxygenase): involved in, ISS; ISO
- Asb2 (ankyrin repeat and SOCS box-containing 2): involved in, ISO
- Cd209d (CD209d molecule): involved in, ISO
- Cdc42 (cell division cycle 42): acts upstream of or within, ISO
- Dock8 (dedicator of cytokinesis 8): acts upstream of or within, ISO | involved in, ISO
- Eps8 (EGFR pathway substrate 8, signaling adaptor): involved in, ISS; ISO
- Ext1 (exostosin glycosyltransferase 1): acts upstream of or within, ISO
- Icam2 (intercellular adhesion molecule 2): involved in, IEA; ISO
- Nlrp12 (NLR family, pyrin domain containing 12): acts upstream of or within, ISO

Further genes annotated to more specific terms (9):
Ano6 Arhgef5 Ccl19 Ccl21 Ccr7 Gpr183 Slamf9 Trpm2 Trpm4

Identifier: GO:0036336
Parent terms: is a mononuclear cell migration
Child terms with annotated genes: dendritic cell chemotaxis (9)
